intestinal cancer
Rattus norvegicus, Alliance of Genome Resources disease annotations

A gastrointestinal system cancer that is located in the intestine.

Identifier: DOID:10155
Synonyms: intestinal cancers; intestines cancer; malignant intestinal tumors; malignant neoplasm of intestine
Parent terms: is a gastrointestinal system cancer; is a Intestinal Neoplasms
Child terms with annotated genes: small intestine cancer (14); large intestine cancer (504)
Further genes annotated only to more specific terms: 484
Evidence codes: IEA electronic annotation

Associated genes (54):
- Apc2 (APC regulator of WNT signaling pathway 2): implicated via orthology, IEA based on Apc (Dme), Apc2 (Dme)
- Ptpn1 (protein tyrosine phosphatase, non-receptor type 1): implicated via orthology, IEA based on Ptp61F (Dme)
- Smad5 (SMAD family member 5): implicated via orthology, IEA based on Mad (Dme)
- Neurl3 (neuralized E3 ubiquitin protein ligase 3): implicated via orthology, IEA based on neur (Dme)
- Mpc1 (mitochondrial pyruvate carrier 1): implicated via orthology, IEA based on Mpc1 (Dme)
- Erbb3 (erb-b2 receptor tyrosine kinase 3): implicated via orthology, IEA based on Egfr (Dme)
- Hrasl1 (HRas proto-oncogene, GTPase like 1): implicated via orthology, IEA based on Ras85D (Dme)
- Smad1 (SMAD family member 1): implicated via orthology, IEA based on Mad (Dme)
- Ptk6 (protein tyrosine kinase 6): implicated via orthology, IEA based on Src42A (Dme)
- Notch2 (notch receptor 2): implicated via orthology, IEA based on N (Dme)
- Lyn (LYN proto-oncogene, Src family tyrosine kinase): implicated via orthology, IEA based on Src42A (Dme)
- Hras (HRas proto-oncogene, GTPase): implicated via orthology, IEA based on Ras85D (Dme)
- Mpc1l-ps3 (mitochondrial pyruvate carrier 1-like, pseudogene 3): implicated via orthology, IEA based on Mpc1 (Dme)
- Mre11 (MRE11 double strand break repair nuclease): implicated via orthology, IEA based on MRE11 (Sce)
- Erbb4 (erb-b2 receptor tyrosine kinase 4): implicated via orthology, IEA based on Egfr (Dme)
- Smad9 (SMAD family member 9): implicated via orthology, IEA based on Mad (Dme)
- Nras (NRAS proto-oncogene, GTPase): implicated via orthology, IEA based on Ras85D (Dme)
- Fyn (FYN proto-oncogene, Src family tyrosine kinase): implicated via orthology, IEA based on Src42A (Dme)
- Src (SRC proto-oncogene, non-receptor tyrosine kinase): implicated via orthology, IEA based on Src42A (Dme)
- Blk (BLK proto-oncogene, Src family tyrosine kinase): implicated via orthology, IEA based on Src42A (Dme)
- Itgb6 (integrin subunit beta 6): implicated via orthology, IEA based on mys (Dme)
- Fgr (FGR proto-oncogene, Src family tyrosine kinase): implicated via orthology, IEA based on Src42A (Dme)
- Sox21 (SRY-box transcription factor 21): implicated via orthology, IEA based on Sox21a (Dme)
- Tp73 (tumor protein p73): implicated via orthology, IEA based on p53 (Dme)
- Yap1 (Yes1 associated transcriptional regulator): implicated via orthology, IEA based on yki (Dme)
- Itgb7 (integrin subunit beta 7): implicated via orthology, IEA based on mys (Dme)
- Lck (LCK proto-oncogene, Src family tyrosine kinase): implicated via orthology, IEA based on Src42A (Dme), Src64B (Dme)
- Mpc2 (mitochondrial pyruvate carrier 2): implicated via orthology, IEA based on Mpc2a (Dme)
- Smad4 (SMAD family member 4): implicated via orthology, IEA based on Med (Dme)
- Tp53 (tumor protein p53): implicated via orthology, IEA based on p53 (Dme)
- Emc1 (ER membrane protein complex subunit 1): implicated via orthology, IEA based on EMC1 (Dme)
- Rab11b (RAB11B, member RAS oncogene family): implicated via orthology, IEA based on Rab11 (Dme)
- Erbb2 (erb-b2 receptor tyrosine kinase 2): implicated via orthology, IEA based on Egfr (Dme)
- Itgb2 (integrin subunit beta 2): implicated via orthology, IEA based on mys (Dme)
- Kras (KRAS proto-oncogene, GTPase): implicated via orthology, IEA based on Ras85D (Dme)
- Emc3 (ER membrane protein complex subunit 3): implicated via orthology, IEA based on EMC3 (Dme)
- Itgb3 (integrin subunit beta 3): implicated via orthology, IEA based on mys (Dme)
- Apc (APC regulator of WNT signaling pathway): implicated via orthology, IEA based on Apc (Dme), Apc2 (Dme)
- Wwtr1 (WW domain containing transcription regulator 1): implicated via orthology, IEA based on yki (Dme)
- Mpc1l (mitochondrial pyruvate carrier 1-like): implicated via orthology, IEA based on Mpc1 (Dme)
- Pten (phosphatase and tensin homolog): implicated via orthology, IEA based on Pten (Dme)
- Egfr (epidermal growth factor receptor): implicated via orthology, IEA based on Egfr (Dme)
- Neurl1b (neuralized E3 ubiquitin protein ligase 1B): implicated via orthology, IEA based on neur (Dme)
- Sox14 (SRY-box transcription factor 14): implicated via orthology, IEA based on Sox21a (Dme)
- Ptpn2 (protein tyrosine phosphatase, non-receptor type 2): implicated via orthology, IEA based on Ptp61F (Dme)
- Hck (HCK proto-oncogene, Src family tyrosine kinase): implicated via orthology, IEA based on Src42A (Dme)
- Notch1 (notch receptor 1): implicated via orthology, IEA based on N (Dme)
- Tp63 (tumor protein p63): implicated via orthology, IEA based on p53 (Dme)
- Notch3 (notch receptor 3): implicated via orthology, IEA based on N (Dme)
- Frk (fyn-related Src family tyrosine kinase): implicated via orthology, IEA based on Src42A (Dme)
- Itgb1 (integrin subunit beta 1): implicated via orthology, IEA based on mys (Dme)
- Yes1 (YES proto-oncogene 1, Src family tyrosine kinase): implicated via orthology, IEA based on Src42A (Dme)
- Neurl1 (neuralized E3 ubiquitin protein ligase 1): implicated via orthology, IEA based on neur (Dme)
- Rab11a (RAB11a, member RAS oncogene family): implicated via orthology, IEA based on Rab11 (Dme)
